Disease: Ehlers-Danlos syndrome kyphoscoliotic type 2
Species: Rattus norvegicus
Database: Alliance of Genome Resources disease annotations
Description: An Ehlers-Danlos syndrome that is characterized by severe muscle hypotonia at birth, progressive scoliosis, joint hypermobility, hyperelastic skin, myopathy, sensorineural hearing impairment, and normal pyridinoline excretion in urine and that has material basis in homozygous or compound heterozygous mutation in the FKBP14 gene on chromosome 7p15.
Identifier: DOID:0080735
Synonyms: EDSKMH; EDSKSCL2; Ehlers-Danlos syndrome with progressive kyphoscoliosis, myopathy, and hearing loss
Parent terms: is a autosomal recessive disease; is a muscular disease; is a Ehlers-Danlos syndrome; is a Hearing Loss; is a Kyphoscoliosis
Evidence codes: IEA electronic annotation

Associated genes (1):
- Fkbp14 (FKBP prolyl isomerase 14): implicated via orthology, IEA based on FKBP14 (Hsa)
